Charcot-Marie-Tooth disease type 2B1
Homo sapiens, GenCC gene-disease validity submissions

Identifier: MONDO:0011569

Genes (1):
- LMNA (lamin A/C): moderate (autosomal recessive, Ambry Genetics); strong (autosomal dominant, Labcorp Genetics (formerly Invitae)) PMID:193996 PMID:1521950; strong (autosomal recessive, Labcorp Genetics (formerly Invitae)) PMID:11799477 PMID:12467734; supportive (autosomal recessive, Orphanet) PMID:20301462; 1 more
